# developmental and epileptic encephalopathy 114

Organism: Mus musculus
Source: Alliance of Genome Resources disease annotations
Evidence codes: IEA electronic annotation

A developmental and epileptic encephalopathy that is characterized by moderately to severely impaired intellectual development, onset of epilepsy within the first 18 months of life, and a choreiform, dystonic, or dyskinetic movement disorder and that has material basis in heterozygous mutation in the SLC32A1 gene on chromosome 20q11.

Associated genes (1):
- Slc32a1 (solute carrier family 32 (GABA vesicular transporter), member 1): implicated via orthology, IEA based on SLC32A1 (Hsa)

Identifier: DOID:0051086
Synonyms: DEE114
Parent terms: is a autosomal dominant disease; is a developmental and epileptic encephalopathy
